Organism: Homo sapiens
Source: Enrichr library PFOCR Pathways 2023
Set type: genes read from a pathway figure of a published paper
Resource: https://pfocr.wikipathways.org/

Genes (16):
- TSC2 (TSC complex subunit 2)
- NF1 (neurofibromin 1)
- NGFR (nerve growth factor receptor)
- RET (ret proto-oncogene)
- KRAS (KRas proto-oncogene, GTPase)
- CSDE1 (cold shock domain containing E1)
- SMO (smoothened, frizzled class receptor)
- MDH2 (malate dehydrogenase 2)
- MYC (MYC proto-oncogene, bHLH transcription factor)
- VHL (von Hippel-Lindau tumor suppressor)
- FH (fumarate hydratase)
- TMEM127 (transmembrane protein 127)
- TSC1 (TSC complex subunit 1)
- RHEB (Ras homolog, mTORC1 binding)
- ATRX (ATRX chromatin remodeler)
- FLNB (filamin B)

Gene list: PMC5819363 F1
Study: PMC5819363
